# Sialorrhea

Organism: Rattus norvegicus
Source: Rat Genome Database disease ontology annotations
Evidence codes: ISO sequence orthology

Increased salivary flow.

Genes annotated directly (38):
- Cacna1c (calcium voltage-gated channel subunit alpha1 C): ISO from ClinVar PMID:25741868
- Col2a1 (collagen type II alpha 1 chain): ISO from ClinVar PMID:25741868
- Smarca4 (SWI/SNF related BAF chromatin remodeling complex subunit ATPase 4): ISO from ClinVar PMID:25741868
- Polg (DNA polymerase gamma, catalytic subunit): ISO from ClinVar PMID:11555352
- Foxg1 (forkhead box G1): ISO from ClinVar PMID:19578037
- Ezh1 (enhancer of zeste 1 polycomb repressive complex 2 subunit): ISO from ClinVar PMID:25741868
- Cic (capicua transcriptional repressor): ISO from ClinVar PMID:25741868
- Tcf4 (transcription factor 4): ISO from ClinVar PMID:16199547
- mt-Nd4 (NADH dehydrogenase 4, mitochondrial): ISO from ClinVar PMID:14581685
- Dyrk1a (dual specificity tyrosine phosphorylation regulated kinase 1A): ISO from ClinVar PMID:25944381
- Cit (citron rho-interacting serine/threonine kinase): ISO from ClinVar PMID:25741868
- Foxp1 (forkhead box P1): ISO from ClinVar PMID:28492532
- Calm1 (calmodulin 1): ISO from ClinVar PMID:25741868
- Smc1a (structural maintenance of chromosomes 1A): ISO from ClinVar PMID:17273969
- Tmem161b (transmembrane protein 161B): ISO from ClinVar PMID:36669111
- Nono (non-POU domain containing, octamer-binding): ISO from ClinVar PMID:25741868
- Wac (WW domain containing adaptor with coiled-coil): ISO from ClinVar PMID:25741868
- Pura (purine rich element binding protein A): ISO from ClinVar PMID:25741868
- Tac1 (tachykinin, precursor 1): ISO from CTD PMID:8938667
- Atrx (ATRX, chromatin remodeler): ISO from ClinVar PMID:10995512
- Vars2 (valyl-tRNA synthetase 2, mitochondrial): ISO from ClinVar PMID:25741868
- Ptch1 (patched 1): ISO from ClinVar PMID:25637381
- Tubb4a (tubulin, beta 4A class IVa): ISO from ClinVar PMID:22791712
- Huwe1 (HECT, UBA and WWE domain containing E3 ubiquitin protein ligase 1): ISO from ClinVar PMID:7708685
- Satb2 (SATB homeobox 2): ISO from ClinVar PMID:25662172
- Dync1h1 (dynein cytoplasmic 1 heavy chain 1): ISO from ClinVar PMID:25741868
- Ppfia3 (PPFI scaffold protein A3): ISO from ClinVar PMID:25741868
- Atp6v1a (ATPase H+ transporting V1 subunit A): ISO from ClinVar PMID:25741868
- Scn8a (sodium voltage-gated channel alpha subunit 8): ISO from ClinVar PMID:25741868
- Sars2 (seryl-tRNA synthetase 2, mitochondrial): ISO from ClinVar PMID:17576681
- Vps13a (vacuolar protein sorting 13 homolog A): ISO from ClinVar PMID:25741868
- Adcy5 (adenylate cyclase 5): ISO from ClinVar PMID:11310626
- Pla2g6 (phospholipase A2 group VI): ISO from ClinVar PMID:19138334
- Polr3a (RNA polymerase III subunit A): ISO from ClinVar PMID:25741868
- Creld1 (CRELD disulfide isomerase 1): ISO from ClinVar PMID:25741868
- Ep300 (EP300 lysine acetyltransferase): ISO from ClinVar PMID:25741868
- Sptan1 (spectrin, alpha, non-erythrocytic 1): ISO from ClinVar PMID:28492532
- Gatad2b (GATA zinc finger domain containing 2B): ISO from ClinVar PMID:25741868

Genes annotated directly: ISO from ClinVar (11):
Agk, Arid1b, Atp1a3, Bcl11b, Clcn4, Ddx3x, Deaf1, Kmt2a, Med13l, Mto1, Zdhhc9

Identifier: DOID:9003132
Synonyms: Drooling; Hypersalivation
Parent terms: is a salivary gland disease
